Organism: Arabidopsis thaliana
Source: Plant Cistrome DAP-seq (O'Malley et al. 2016) (part 2 of 3)
Assay: DAP-seq on PCR-amplified, unmethylated leaf genomic DNA
Peaks: 22666
Target rule: peak summit from 1,000 bp upstream to 200 bp downstream of the gene start

Genes with a peak near their start, continued:
AT3G08762, AT3G08890, AT3G09000, AT3G09020, AT3G09032, AT3G09035, AT3G09040, AT3G09050, AT3G09160, AT3G09162, AT3G09250, AT3G09330, AT3G09380, AT3G09620, AT3G09630, AT3G09830, AT3G09850, AT3G09863, AT3G09960, AT3G09990, AT3G10116, AT3G10180, AT3G10190, AT3G10200, AT3G10240,
AT3G10310, AT3G10330, AT3G10405, AT3G10430, AT3G10770, AT3G10780, AT3G10815, AT3G10820, AT3G10860, AT3G10880, AT3G10910, AT3G10912, AT3G10930, AT3G10970, AT3G10974, AT3G11300, AT3G11350, AT3G11385, AT3G11390, AT3G11420, AT3G11460, AT3G11490, AT3G11580, AT3G11680, AT3G11690,
AT3G11773, AT3G11780, AT3G11800, AT3G11860, AT3G11870, AT3G11890, AT3G11920, AT3G11950, AT3G11960, AT3G12040, AT3G12130, AT3G12290, AT3G12345, AT3G12350, AT3G12385, AT3G12390, AT3G12410, AT3G12440, AT3G12460, AT3G12470, AT3G12510, AT3G12710, AT3G12730, AT3G12775, AT3G12830,
AT3G12910, AT3G12930, AT3G12950, AT3G12965, AT3G13040, AT3G13061, AT3G13062, AT3G13120, AT3G13130, AT3G13140, AT3G13226, AT3G13228, AT3G13229, AT3G13340, AT3G13350, AT3G13370, AT3G13403, AT3G13404, AT3G13430, AT3G13433, AT3G13480, AT3G13662, AT3G13672, AT3G13677, AT3G13700,
AT3G13760, AT3G13800, AT3G13830, AT3G13840, AT3G13880, AT3G13950, AT3G13990, AT3G14040, AT3G14140, AT3G14170, AT3G14185, AT3G14190, AT3G14220, AT3G14240, AT3G14360, AT3G14395, AT3G14430, AT3G14560, AT3G14595, AT3G14710, AT3G14840, AT3G14910, AT3G14960, AT3G14981, AT3G15070,
AT3G15080, AT3G15115, AT3G15220, AT3G15240, AT3G15250, AT3G15260, AT3G15351, AT3G15356, AT3G15358, AT3G15440, AT3G15450, AT3G15490, AT3G15530, AT3G15570, AT3G15578, AT3G15585, AT3G15630, AT3G15690, AT3G15720, AT3G15770, AT3G15830, AT3G15930, AT3G15960, AT3G16060, AT3G16120,
AT3G16180, AT3G16220, AT3G16230, AT3G16310, AT3G16330, AT3G16350, AT3G16370, AT3G16432, AT3G16560, AT3G16670, AT3G16680, AT3G16700, AT3G16712, AT3G16780, AT3G16850, AT3G17070, AT3G17100, AT3G17140, AT3G17150, AT3G17155, AT3G17350, AT3G17370, AT3G17410, AT3G17480, AT3G17550,
AT3G17560, AT3G17570, AT3G17620, AT3G17626, AT3G17710, AT3G17712, AT3G17770, AT3G17780, AT3G17800, AT3G17830, AT3G17845, AT3G17850, AT3G17920, AT3G17940, AT3G17950, AT3G17998, AT3G18050, AT3G18170, AT3G18250, AT3G18260, AT3G18282, AT3G18340, AT3G18350, AT3G18410, AT3G18420,
AT3G18430, AT3G18450, AT3G18460, AT3G18470, AT3G18560, AT3G18670, AT3G18680, AT3G18700, AT3G18760, AT3G18770, AT3G18840, AT3G19030, AT3G19055, AT3G19100, AT3G19200, AT3G19230, AT3G19235, AT3G19240, AT3G19360, AT3G19400, AT3G19470, AT3G19480, AT3G19515, AT3G19520, AT3G19540,
AT3G19610, AT3G19615, AT3G19660, AT3G19663, AT3G19780, AT3G19880, AT3G19890, AT3G19895, AT3G19900, AT3G19910, AT3G19920, AT3G20015, AT3G20160, AT3G20230, AT3G20280, AT3G20300, AT3G20380, AT3G20395, AT3G20530, AT3G20555, AT3G20557, AT3G20610, AT3G20760, AT3G20898, AT3G20900,
AT3G21170, AT3G21360, AT3G21390, AT3G21410, AT3G21460, AT3G21465, AT3G21490, AT3G21600, AT3G21650, AT3G21690, AT3G21770, AT3G21810, AT3G21950, AT3G22030, AT3G22057, AT3G22100, AT3G22121, AT3G22150, AT3G22160, AT3G22210, AT3G22220, AT3G22230, AT3G22240, AT3G22350, AT3G22421,
AT3G22430, AT3G22436, AT3G22490, AT3G22540, AT3G22550, AT3G22570, AT3G22700, AT3G22730, AT3G22750, AT3G22850, AT3G22920, AT3G22961, AT3G23040, AT3G23080, AT3G23090, AT3G23170, AT3G23171, AT3G23180, AT3G23190, AT3G23245, AT3G23255, AT3G23270, AT3G23300, AT3G23310, AT3G23360,
AT3G23370, AT3G23450, AT3G23460, AT3G23480, AT3G23530, AT3G23650, AT3G23700, AT3G23750, AT3G23760, AT3G23770, AT3G23840, AT3G23880, AT3G23910, AT3G23950, AT3G23970, AT3G24060, AT3G24068, AT3G24070, AT3G24110, AT3G24130, AT3G24230, AT3G24240, AT3G24250, AT3G24255, AT3G24420,
AT3G24518, AT3G24542, AT3G24614, AT3G24615, AT3G24670, AT3G24690, AT3G24710, AT3G24715, AT3G24790, AT3G25080, AT3G25120, AT3G25130, AT3G25190, AT3G25400, AT3G25510, AT3G25570, AT3G25572, AT3G25573, AT3G25597, AT3G25600, AT3G25640, AT3G25660, AT3G25670, AT3G25700, AT3G25750,
AT3G25790, AT3G25855, AT3G25910, AT3G25990, AT3G26000, AT3G26020, AT3G26100, AT3G26110, AT3G26115, AT3G26460, AT3G26510, AT3G26511, AT3G26560, AT3G26561, AT3G26610, AT3G26720, AT3G26747, AT3G26750, AT3G26760, AT3G26800, AT3G26855, AT3G26860, AT3G26880, AT3G26890, AT3G26920,
AT3G26960, AT3G27110, AT3G27140, AT3G27210, AT3G27240, AT3G27329, AT3G27540, AT3G27680, AT3G27800, AT3G27835, AT3G27870, AT3G27910, AT3G28020, AT3G28040, AT3G28140, AT3G28260, AT3G28270, AT3G28310, AT3G28321, AT3G28440, AT3G28450, AT3G28490, AT3G28500, AT3G28580, AT3G28600,
AT3G28660, AT3G28710, AT3G28770, AT3G28850, AT3G28870, AT3G28900, AT3G28956, AT3G28958, AT3G28990, AT3G29000, AT3G29010, AT3G29050, AT3G29060, AT3G29152, AT3G29185, AT3G29240, AT3G29270, AT3G29330, AT3G29410, AT3G29431, AT3G29630, AT3G29639, AT3G29720, AT3G29760, AT3G29830,
AT3G30390, AT3G30768, AT3G30769, AT3G30770, AT3G30840, AT3G30841, AT3G30845, AT3G31068, AT3G31430, AT3G32030, AT3G32180, AT3G32904, AT3G33528, AT3G33530, AT3G42380, AT3G42565, AT3G42770, AT3G42780, AT3G42850, AT3G42940, AT3G42970, AT3G43170, AT3G43240, AT3G43250, AT3G43402,
AT3G43430, AT3G43500, AT3G43540, AT3G43610, AT3G43660, AT3G43670, AT3G43710, AT3G43750, AT3G43850, AT3G43980, AT3G44070, AT3G44210, AT3G44280, AT3G44610, AT3G44620, AT3G44710, AT3G44713, AT3G44718, AT3G44810, AT3G45090, AT3G45110, AT3G45200, AT3G45210, AT3G45242, AT3G45243,
AT3G45248, AT3G45252, AT3G45275, AT3G45285, AT3G45410, AT3G45470, AT3G45480, AT3G45490, AT3G45530, AT3G45540, AT3G45555, AT3G45570, AT3G45580, AT3G45673, AT3G45690, AT3G45700, AT3G45720, AT3G45760, AT3G45770, AT3G45850, AT3G45935, AT3G45940, AT3G45990, AT3G46080, AT3G46240,
AT3G46260, AT3G46270, AT3G46300, AT3G46370, AT3G46400, AT3G46600, AT3G46610, AT3G46666, AT3G46690, AT3G46700, AT3G46840, AT3G46850, AT3G46890, AT3G46901, AT3G46960, AT3G47030, AT3G47080, AT3G47160, AT3G47170, AT3G47190, AT3G47210, AT3G47341, AT3G47510, AT3G47580, AT3G47660,
AT3G47680, AT3G47800, AT3G47840, AT3G47890, AT3G47910, AT3G47920, AT3G47940, AT3G48070, AT3G48180, AT3G48185, AT3G48200, AT3G48208, AT3G48210, AT3G48380, AT3G48390, AT3G48410, AT3G48420, AT3G48490, AT3G48570, AT3G48640, AT3G48710, AT3G48830, AT3G48970, AT3G49000, AT3G49070,
AT3G49115, AT3G49150, AT3G49160, AT3G49220, AT3G49307, AT3G49320, AT3G49330, AT3G49440, AT3G49450, AT3G49520, AT3G49610, AT3G49630, AT3G49640, AT3G49790, AT3G49796, AT3G49810, AT3G49930, AT3G49950, AT3G50020, AT3G50120, AT3G50123, AT3G50150, AT3G50160, AT3G50170, AT3G50280,
AT3G50290, AT3G50300, AT3G50337, AT3G50350, AT3G50400, AT3G50550, AT3G50560, AT3G50570, AT3G50620, AT3G50674, AT3G50695, AT3G50710, AT3G50720, AT3G50730, AT3G51000, AT3G51057, AT3G51120, AT3G51150, AT3G51171, AT3G51210, AT3G51230, AT3G51250, AT3G51320, AT3G51325, AT3G51360,
AT3G51400, AT3G51660, AT3G51700, AT3G51710, AT3G51730, AT3G51915, AT3G51930, AT3G52060, AT3G52070, AT3G52110, AT3G52285, AT3G52330, AT3G52350, AT3G52440, AT3G52460, AT3G52480, AT3G52510, AT3G52565, AT3G52570, AT3G52610, AT3G52680, AT3G52742, AT3G52760, AT3G52790, AT3G52800,
AT3G52860, AT3G52920, AT3G52941, AT3G52950, AT3G52980, AT3G53040, AT3G53070, AT3G53080, AT3G53190, AT3G53250, AT3G53320, AT3G53330, AT3G53342, AT3G53365, AT3G53370, AT3G53470, AT3G53550, AT3G53668, AT3G53670, AT3G53740, AT3G53770, AT3G53775, AT3G53820, AT3G53965, AT3G53970,
AT3G54040, AT3G54210, AT3G54290, AT3G54450, AT3G54500, AT3G54510, AT3G54570, AT3G54580, AT3G54680, AT3G54802, AT3G54880, AT3G55020, AT3G55060, AT3G55070, AT3G55240, AT3G55430, AT3G55485, AT3G55540, AT3G55550, AT3G55570, AT3G55573, AT3G55580, AT3G55590, AT3G55840, AT3G56220,
AT3G56250, AT3G56260, AT3G56270, AT3G56320, AT3G56330, AT3G56350, AT3G56360, AT3G56480, AT3G56570, AT3G56590, AT3G56740, AT3G56880, AT3G56890, AT3G56920, AT3G56930, AT3G57020, AT3G57070, AT3G57100, AT3G57120, AT3G57200, AT3G57310, AT3G57360, AT3G57400, AT3G57450, AT3G57580,
AT3G57750, AT3G57760, AT3G57790, AT3G57880, AT3G57950, AT3G57980, AT3G58000, AT3G58030, AT3G58035, AT3G58150, AT3G58193, AT3G58196, AT3G58200, AT3G58240, AT3G58250, AT3G58290, AT3G58300, AT3G58320, AT3G58390, AT3G58690, AT3G58700, AT3G58795, AT3G58800, AT3G58950, AT3G59020,
AT3G59040, AT3G59070, AT3G59110, AT3G59120, AT3G59170, AT3G59180, AT3G59240, AT3G59250, AT3G59260, AT3G59300, AT3G59340, AT3G59350, AT3G59440, AT3G59450, AT3G59480, AT3G59580, AT3G59590, AT3G59610, AT3G59620, AT3G59660, AT3G59670, AT3G59680, AT3G59710, AT3G59730, AT3G59765,
AT3G59830, AT3G59940, AT3G60210, AT3G60370, AT3G60420, AT3G60450, AT3G60470, AT3G60520, AT3G60560, AT3G60590, AT3G60647, AT3G60650, AT3G60670, AT3G60680, AT3G60710, AT3G60790, AT3G60850, AT3G60910, AT3G60961, AT3G61210, AT3G61260, AT3G61280, AT3G61389, AT3G61390, AT3G61500,
AT3G61840, AT3G61900, AT3G61920, AT3G61950, AT3G61960, AT3G62000, AT3G62010, AT3G62060, AT3G62070, AT3G62080, AT3G62097, AT3G62110, AT3G62280, AT3G62285, AT3G62320, AT3G62336, AT3G62350, AT3G62380, AT3G62400, AT3G62499, AT3G62528, AT3G62540, AT3G62550, AT3G62570, AT3G62650,
AT3G62780, AT3G62930, AT3G62940, AT3G62950, AT3G62988, AT3G62990, AT3G63040, AT3G63090, AT3G63095, AT3G63210, AT3G63233, AT3G63380, AT3G63400, AT4G00200, AT4G00234, AT4G00238, AT4G00270, AT4G00305, AT4G00420, AT4G00467, AT4G00560, AT4G00600, AT4G00755, AT4G00880, AT4G00890,
AT4G00893, AT4G00910, AT4G00920, AT4G00980, AT4G00985, AT4G01000, AT4G01130, AT4G01140, AT4G01180, AT4G01328, AT4G01330, AT4G01335, AT4G01460, AT4G01516, AT4G01533, AT4G01575, AT4G01600, AT4G01670, AT4G01880, AT4G01890, AT4G01920, AT4G01960, AT4G02180, AT4G02210, AT4G02220,
AT4G02300, AT4G02310, AT4G02400, AT4G02410, AT4G02480, AT4G02550, AT4G02630, AT4G02733, AT4G02760, AT4G02800, AT4G02900, AT4G02930, AT4G03030, AT4G03038, AT4G03113, AT4G03120, AT4G03130, AT4G03140, AT4G03150, AT4G03292, AT4G03370, AT4G03590, AT4G03728, AT4G03740, AT4G03811,
AT4G03827, AT4G03950, AT4G04315, AT4G04320, AT4G04340, AT4G04404, AT4G04460, AT4G04745, AT4G04790, AT4G04957, AT4G04980, AT4G04985, AT4G05070, AT4G05071, AT4G05170, AT4G05240, AT4G05250, AT4G05260, AT4G05460, AT4G05470, AT4G05475, AT4G05523, AT4G05540, AT4G05553, AT4G05590,
AT4G05630, AT4G05631, AT4G06583, AT4G06676, AT4G07390, AT4G07515, AT4G08039, AT4G08151, AT4G08160, AT4G08267, AT4G08270, AT4G08345, AT4G08360, AT4G08395, AT4G08406, AT4G08410, AT4G08455, AT4G08460, AT4G08485, AT4G08530, AT4G08555, AT4G08580, AT4G08593, AT4G08630, AT4G08640,
AT4G08670, AT4G08691, AT4G08790, AT4G08850, AT4G08876, AT4G08949, AT4G08960, AT4G09070, AT4G09090, AT4G09100, AT4G09160, AT4G09170, AT4G09462, AT4G09530, AT4G09560, AT4G09587, AT4G09647, AT4G09760, AT4G09840, AT4G09850, AT4G09965, AT4G10030, AT4G10080, AT4G10150, AT4G10160,
AT4G10170, AT4G10265, AT4G10270, AT4G10290, AT4G10360, AT4G10390, AT4G10450, AT4G10470, AT4G10490, AT4G10500, AT4G10603, AT4G10620, AT4G10810, AT4G10820, AT4G10870, AT4G10890, AT4G10895, AT4G10910, AT4G10950, AT4G11000, AT4G11020, AT4G11030, AT4G11100, AT4G11175, AT4G11190,
AT4G11393, AT4G11400, AT4G11655, AT4G11750, AT4G11770, AT4G11810, AT4G11900, AT4G11910, AT4G11970, AT4G11985, AT4G11990, AT4G12090, AT4G12100, AT4G12140, AT4G12410, AT4G12500, AT4G12530, AT4G12540, AT4G12690, AT4G12810, AT4G12820, AT4G12840, AT4G12850, AT4G12870, AT4G12950,
AT4G12980, AT4G13030, AT4G13040, AT4G13100, AT4G13180, AT4G13220, AT4G13230, AT4G13245, AT4G13263, AT4G13265, AT4G13266, AT4G13360, AT4G13370, AT4G13440, AT4G13490, AT4G13495, AT4G13500, AT4G13575, AT4G13580, AT4G13590, AT4G13600, AT4G13620, AT4G13780, AT4G13790, AT4G13840,
AT4G13968, AT4G13970, AT4G13990, AT4G14020, AT4G14103, AT4G14165, AT4G14200, AT4G14225, AT4G14226, AT4G14240, AT4G14260, AT4G14270, AT4G14272, AT4G14276, AT4G14305, AT4G14368, AT4G14380, AT4G14490, AT4G14500, AT4G14530, AT4G14615, AT4G14720, AT4G14740, AT4G14780, AT4G14819,
AT4G14820, AT4G14930, AT4G14990, AT4G15020, AT4G15040, AT4G15050, AT4G15053, AT4G15061, AT4G15080, AT4G15240, AT4G15390, AT4G15430, AT4G15460, AT4G15610, AT4G15630, AT4G15660, AT4G15740, AT4G15830, AT4G15970, AT4G15980, AT4G15990, AT4G16000, AT4G16024, AT4G16045, AT4G16146,
AT4G16155, AT4G16220, AT4G16330, AT4G16355, AT4G16380, AT4G16410, AT4G16430, AT4G16444, AT4G16460, AT4G16470, AT4G16490, AT4G16563, AT4G16630, AT4G16670, AT4G16680, AT4G16790, AT4G16807, AT4G16810, AT4G16840, AT4G16920, AT4G17210, AT4G17215, AT4G17240, AT4G17245, AT4G17250,
AT4G17350, AT4G17390, AT4G17430, AT4G17440, AT4G17483, AT4G17486, AT4G17520, AT4G17616, AT4G17713, AT4G17720, AT4G17740, AT4G17780, AT4G17790, AT4G17810, AT4G17850, AT4G17860, AT4G17940, AT4G17998, AT4G18000, AT4G18060, AT4G18070, AT4G18180, AT4G18260, AT4G18340, AT4G18380,
AT4G18425, AT4G18440, AT4G18500, AT4G18670, AT4G18820, AT4G18905, AT4G18920, AT4G18940, AT4G18950, AT4G18970, AT4G18975, AT4G19070, AT4G19095, AT4G19110, AT4G19112, AT4G19150, AT4G19160, AT4G19180, AT4G19190, AT4G19200, AT4G19380, AT4G19440, AT4G19460, AT4G19500, AT4G19580,
AT4G19590, AT4G19645, AT4G19750, AT4G19760, AT4G19830, AT4G19860, AT4G19920, AT4G19940, AT4G19980, AT4G20150, AT4G20160, AT4G20210, AT4G20220, AT4G20230, AT4G20430, AT4G20450, AT4G20460, AT4G20470, AT4G20820, AT4G20840, AT4G20860, AT4G20920, AT4G21110, AT4G21140, AT4G21192,
AT4G21215, AT4G21250, AT4G21366, AT4G21445, AT4G21500, AT4G21580, AT4G21640, AT4G21650, AT4G21865, AT4G21902, AT4G21920, AT4G21970, AT4G22000, AT4G22060, AT4G22160, AT4G22214, AT4G22217, AT4G22233, AT4G22285, AT4G22380, AT4G22420, AT4G22430, AT4G22440, AT4G22510, AT4G22520,
AT4G22580, AT4G22635, AT4G22660, AT4G22666, AT4G22730, AT4G22750, AT4G22758, AT4G22770, AT4G22820, AT4G22840, AT4G22870, AT4G22990, AT4G23110, AT4G23370, AT4G23380, AT4G23390, AT4G23432, AT4G23500, AT4G23520, AT4G23530, AT4G23580, AT4G23590, AT4G23610, AT4G23670, AT4G23680,
AT4G23720, AT4G23760, AT4G23860, AT4G23880, AT4G23882, AT4G23895, AT4G24015, AT4G24050, AT4G24070, AT4G24090, AT4G24140, AT4G24170, AT4G24200, AT4G24204, AT4G24320, AT4G24330, AT4G24340, AT4G24430, AT4G24480, AT4G24565, AT4G24600, AT4G24710, AT4G24810, AT4G24974, AT4G25030,
AT4G25040, AT4G25090, AT4G25170, AT4G25180, AT4G25210, AT4G25433, AT4G25770, AT4G25780, AT4G25835, AT4G25845, AT4G25940, AT4G26240, AT4G26288, AT4G26350, AT4G26365, AT4G26470, AT4G26485, AT4G26540, AT4G26555, AT4G26580, AT4G26582, AT4G26630, AT4G26660, AT4G26810, AT4G26820,
AT4G26910, AT4G26920, AT4G27050, AT4G27130, AT4G27290, AT4G27340, AT4G27380, AT4G27415, AT4G27450, AT4G27560, AT4G27610, AT4G27657, AT4G27660, AT4G27680, AT4G27700, AT4G27720, AT4G27740, AT4G27810, AT4G27885, AT4G27890, AT4G27930, AT4G27980, AT4G28025, AT4G28030, AT4G28080,
AT4G28140, AT4G28180, AT4G28181, AT4G28230, AT4G28240, AT4G28290, AT4G28340, AT4G28350, AT4G28360, AT4G28397, AT4G28430, AT4G28703, AT4G28740, AT4G28770, AT4G28775, AT4G28780, AT4G28915, AT4G28940, AT4G28990, AT4G29020, AT4G29030, AT4G29100, AT4G29103, AT4G29110, AT4G29200,
AT4G29260, AT4G29415, AT4G29420, AT4G29490, AT4G29520, AT4G29548, AT4G29550, AT4G29654, AT4G29735, AT4G29770, AT4G29780, AT4G29790, AT4G29960, AT4G30020, AT4G30040, AT4G30050, AT4G30060, AT4G30150, AT4G30170, AT4G30370, AT4G30380, AT4G30400, AT4G30450, AT4G30470, AT4G30490,
AT4G30640, AT4G30680, AT4G30690, AT4G30770, AT4G30820, AT4G30910, AT4G30940, AT4G31040, AT4G31050, AT4G31060, AT4G31070, AT4G31075, AT4G31080, AT4G31100, AT4G31110, AT4G31130, AT4G31136, AT4G31140, AT4G31250, AT4G31265, AT4G31330, AT4G31340, AT4G31355, AT4G31450, AT4G31460,
AT4G31510, AT4G31620, AT4G31875, AT4G31880, AT4G31890, AT4G31895, AT4G31960, AT4G32030, AT4G32060, AT4G32080, AT4G32190, AT4G32250, AT4G32272, AT4G32285, AT4G32340, AT4G32342, AT4G32350, AT4G32370, AT4G32375, AT4G32378, AT4G32480, AT4G32750, AT4G32760, AT4G32765, AT4G32920,
AT4G32970, AT4G33080, AT4G33110, AT4G33120, AT4G33280, AT4G33290, AT4G33480, AT4G33560, AT4G33660, AT4G33666, AT4G33700, AT4G33710, AT4G33740, AT4G33780, AT4G33840, AT4G33890, AT4G33930, AT4G33940, AT4G34035, AT4G34150, AT4G34330, AT4G34360, AT4G34380, AT4G34555, AT4G34560,
AT4G34600, AT4G34770, AT4G34780, AT4G34790, AT4G34800, AT4G34810, AT4G34910, AT4G34920, AT4G34930, AT4G35110, AT4G35130, AT4G35200, AT4G35410, AT4G35670, AT4G35690, AT4G35725, AT4G35730, AT4G35750, AT4G35785, AT4G35940, AT4G35985, AT4G35987, AT4G36000, AT4G36105, AT4G36230,
AT4G36245, AT4G36268, AT4G36370, AT4G36390, AT4G36460, AT4G36470, AT4G36510, AT4G36515, AT4G36530, AT4G36580, AT4G36590, AT4G36600, AT4G36700, AT4G36770, AT4G36790, AT4G36820, AT4G36840, AT4G36850, AT4G36860, AT4G36925, AT4G36980, AT4G36988, AT4G37190, AT4G37220, AT4G37225,
AT4G37235, AT4G37250, AT4G37290, AT4G37432, AT4G37440, AT4G37510, AT4G37530, AT4G37690, AT4G37710, AT4G37860, AT4G37950, AT4G38060, AT4G38070, AT4G38100, AT4G38200, AT4G38370, AT4G38380, AT4G38490, AT4G38640, AT4G38650, AT4G38670, AT4G38690, AT4G38730, AT4G38810, AT4G38825,
AT4G38860, AT4G38870, AT4G38900, AT4G38980, AT4G39150, AT4G39195, AT4G39270, AT4G39290, AT4G39300, AT4G39345, AT4G39360, AT4G39361, AT4G39363, AT4G39364, AT4G39366, AT4G39530, AT4G39600, AT4G39672, AT4G39675, AT4G39720, AT4G39745, AT4G39753, AT4G39760, AT4G39820, AT4G39830,
AT4G39840, AT4G39860, AT4G39986, AT4G40011, AT4G40065, AT4G40070, AT4G40080, AT59, AT5G01090, AT5G01140, AT5G01200, AT5G01210, AT5G01430, AT5G01440, AT5G01460, AT5G01660, AT5G01750, AT5G01849, AT5G02000, AT5G02021, AT5G02025, AT5G02080, AT5G02090, AT5G02140, AT5G02160,
AT5G02170, AT5G02210, AT5G02240, AT5G02280, AT5G02430, AT5G02460, AT5G02640, AT5G02650, AT5G02660, AT5G02700, AT5G02710, AT5G02940, AT5G03020, AT5G03060, AT5G03110, AT5G03180, AT5G03250, AT5G03310, AT5G03350, AT5G03360, AT5G03495, AT5G03560, AT5G03580, AT5G03590, AT5G03810,
AT5G03820, AT5G03830, AT5G03920, AT5G04000, AT5G04010, AT5G04020, AT5G04030, AT5G04045, AT5G04070, AT5G04160, AT5G04170, AT5G04250, AT5G04347, AT5G04386, AT5G04460, AT5G04480, AT5G04680, AT5G04730, AT5G04780, AT5G04860, AT5G04920, AT5G05070, AT5G05113, AT5G05120, AT5G05140,
AT5G05180, AT5G05190, AT5G05200, AT5G05210, AT5G05220, AT5G05360, AT5G05450, AT5G05510, AT5G05640, AT5G05820, AT5G05910, AT5G05960, AT5G05965, AT5G06040, AT5G06050, AT5G06165, AT5G06280, AT5G06330, AT5G06370, AT5G06380, AT5G06480, AT5G06490, AT5G06560, AT5G06610, AT5G06670,
AT5G06700, AT5G06730, AT5G06740, AT5G06750, AT5G06755, AT5G06770, AT5G06800, AT5G06865, AT5G06930, AT5G06970, AT5G06980, AT5G07040, AT5G07160, AT5G07330, AT5G07430, AT5G07571, AT5G07670, AT5G07790, AT5G07842, AT5G07850, AT5G07860, AT5G07870, AT5G07970, AT5G08075, AT5G08090,
AT5G08139, AT5G08180, AT5G08200, AT5G08220, AT5G08240, AT5G08360, AT5G08390, AT5G08391, AT5G08400, AT5G08440, AT5G08520, AT5G08570, AT5G08580, AT5G09445, AT5G09490, AT5G09500, AT5G09510, AT5G09655, AT5G09710, AT5G09711, AT5G09975, AT5G10060, AT5G10110, AT5G10120, AT5G10190,
AT5G10235, AT5G10290, AT5G10350, AT5G10420, AT5G10460, AT5G10530, AT5G10540, AT5G10560, AT5G10570, AT5G10625, AT5G10650, AT5G10690, AT5G10695, AT5G10700, AT5G10710, AT5G10920, AT5G10950, AT5G10960, AT5G11020, AT5G11220, AT5G11225, AT5G11310, AT5G11325, AT5G11412, AT5G11416,
AT5G11420, AT5G11430, AT5G11480, AT5G11700, AT5G11710, AT5G11720, AT5G11760, AT5G11880, AT5G11910, AT5G11940, AT5G11980, AT5G12010, AT5G12060, AT5G12070, AT5G12100, AT5G12110, AT5G12300, AT5G12350, AT5G12420, AT5G12450, AT5G12880, AT5G12890, AT5G12900, AT5G12950, AT5G12960,
AT5G12980, AT5G13200, AT5G13210, AT5G13250, AT5G13825, AT5G13917, AT5G13970, AT5G13980, AT5G14011, AT5G14050, AT5G14080, AT5G14090, AT5G14105, AT5G14110, AT5G14130, AT5G14210, AT5G14330, AT5G14370, AT5G14470, AT5G14480, AT5G14495, AT5G14510, AT5G14610, AT5G14710, AT5G14730,
AT5G14770, AT5G14790, AT5G14920, AT5G14940, AT5G14980, AT5G15022, AT5G15060, AT5G15070, AT5G15120, AT5G15180, AT5G15220, AT5G15280, AT5G15320, AT5G15360, AT5G15500, AT5G15510, AT5G15520, AT5G15740, AT5G15910, AT5G16110, AT5G16120, AT5G16140, AT5G16235, AT5G16240, AT5G16330,
AT5G16375, AT5G16410, AT5G16420, AT5G16486, AT5G16500, AT5G16520, AT5G16550, AT5G16567, AT5G16590, AT5G16640, AT5G16650, AT5G16680, AT5G16800, AT5G16860, AT5G16900, AT5G16960, AT5G17090, AT5G17250, AT5G17340, AT5G17350, AT5G17380, AT5G17390, AT5G17470, AT5G17500, AT5G17540,
AT5G17580, AT5G17630, AT5G17650, AT5G17730, AT5G17820, AT5G17830, AT5G17850, AT5G17960, AT5G18037, AT5G18040, AT5G18160, AT5G18250, AT5G18260, AT5G18310, AT5G18360, AT5G18407, AT5G18420, AT5G18490, AT5G18500, AT5G18600, AT5G18610, AT5G18630, AT5G18650, AT5G18740, AT5G18750,
AT5G18780, AT5G18940, AT5G19050, AT5G19060, AT5G19090, AT5G19130, AT5G19172, AT5G19190, AT5G19240, AT5G19250, AT5G19270, AT5G19315, AT5G19340, AT5G19350, AT5G19440, AT5G19473, AT5G19580, AT5G19700, AT5G19740, AT5G19880, AT5G19890, AT5G19950, AT5G19970, AT5G20030, AT5G20060,
AT5G20090, AT5G20100, AT5G20160, AT5G20180, AT5G20225, AT5G20580, AT5G20810, AT5G20860, AT5G20950, AT5G21030, AT5G21080, AT5G21090, AT5G21100, AT5G21222, AT5G21940, AT5G22020, AT5G22080, AT5G22120, AT5G22140, AT5G22150, AT5G22270, AT5G22280, AT5G22310, AT5G22400, AT5G22440,
AT5G22450, AT5G22520, AT5G22530, AT5G22555, AT5G22560, AT5G22700, AT5G22730, AT5G22760, AT5G22791, AT5G22850, AT5G22870, AT5G22920, AT5G22970, AT5G22990, AT5G23110, AT5G23200, AT5G23240, AT5G23250, AT5G23340, AT5G23350, AT5G23360, AT5G23380, AT5G23405, AT5G23480, AT5G23550,
AT5G23590, AT5G23600, AT5G23700, AT5G23830, AT5G23840, AT5G23850, AT5G23910, AT5G23950, AT5G23970, AT5G23989, AT5G24070, AT5G24130, AT5G24165, AT5G24205, AT5G24206, AT5G24210, AT5G24230, AT5G24260, AT5G24316, AT5G24340, AT5G24390, AT5G24430, AT5G24460, AT5G24480, AT5G24490,
AT5G24570, AT5G24610, AT5G24650, AT5G24735, AT5G24790, AT5G24890, AT5G24940, AT5G25030, AT5G25040, AT5G25270, AT5G25280, AT5G25310, AT5G25400, AT5G25410, AT5G25590, AT5G25754, AT5G25757, AT5G25840, AT5G25850, AT5G25940, AT5G25950, AT5G25960, AT5G25970, AT5G26130, AT5G26146,
AT5G26180, AT5G26200, AT5G26250, AT5G26270, AT5G26280, AT5G26290, AT5G26300, AT5G26320, AT5G26617, AT5G26620, AT5G26630, AT5G26670, AT5G26690, AT5G26700, AT5G26740, AT5G26800, AT5G26850, AT5G26912, AT5G26960, AT5G26970, AT5G27220, AT5G27238, AT5G27290, AT5G27300, AT5G27370,
AT5G27440, AT5G27530, AT5G27750, AT5G27770, AT5G27790, AT5G27800, AT5G27810, AT5G27830, AT5G27850, AT5G27860, AT5G27920, AT5G27967, AT5G27970, AT5G28000, AT5G28050, AT5G28150, AT5G28237, AT5G28288, AT5G28470, AT5G28491, AT5G28740, AT5G28800, AT5G28820, AT5G29560, AT5G29624,
AT5G30495, AT5G30520, AT5G32450, AT5G32470, AT5G33300, AT5G34780, AT5G34828, AT5G35100, AT5G35120, AT5G35170, AT5G35200, AT5G35370, AT5G35375, AT5G35405, AT5G35430, AT5G35460, AT5G35480, AT5G35525, AT5G35540, AT5G35560, AT5G35610, AT5G35680, AT5G35690, AT5G35695, AT5G35810,
AT5G35910, AT5G35930, AT5G36100, AT5G36130, AT5G36930, AT5G37000, AT5G37160, AT5G37200, AT5G37440, AT5G37473, AT5G37474, AT5G37540, AT5G37550, AT5G37590, AT5G37610, AT5G37667, AT5G37670, AT5G37730, AT5G37795, AT5G37840, AT5G37960, AT5G37980, AT5G38000, AT5G38080, AT5G38090,
AT5G38195, AT5G38212, AT5G38270, AT5G38290, AT5G38300, AT5G38320, AT5G38344, AT5G38440, AT5G38490, AT5G38510, AT5G38520, AT5G38550, AT5G38600, AT5G38640, AT5G38690, AT5G38760, AT5G38850, AT5G38905, AT5G38940, AT5G38960, AT5G39080, AT5G39090, AT5G39240, AT5G39350, AT5G39430,
AT5G39560, AT5G39570, AT5G39580, AT5G39581, AT5G39630, AT5G39645, AT5G39785, AT5G39900, AT5G39980, AT5G40050, AT5G40060, AT5G40080, AT5G40270, AT5G40316, AT5G40410, AT5G40450, AT5G40460, AT5G40490, AT5G40570, AT5G40620, AT5G40645, AT5G40720, AT5G40900, AT5G40945, AT5G41100,
AT5G41109, AT5G41130, AT5G41290, AT5G41320, AT5G41400, AT5G41420, AT5G41430, AT5G41450, AT5G41460, AT5G41500, AT5G41550, AT5G41590, AT5G41614, AT5G41690, AT5G41720, AT5G41750, AT5G41850, AT5G42200, AT5G42203, AT5G42210, AT5G42223, AT5G42235, AT5G42320, AT5G42325, AT5G42370,
AT5G42410, AT5G42420, AT5G42460, AT5G42470, AT5G42490, AT5G42530, AT5G42591, AT5G42620, AT5G42640, AT5G42670, AT5G42690, AT5G42840, AT5G42910, AT5G42930, AT5G42940, AT5G42955, AT5G43000, AT5G43066, AT5G43150, AT5G43180, AT5G43403, AT5G43490, AT5G43520, AT5G43535, AT5G43540,
AT5G43550, AT5G43670, AT5G43755, AT5G43830, AT5G43920, AT5G44005, AT5G44010, AT5G44020, AT5G44080, AT5G44260, AT5G44290, AT5G44300, AT5G44345, AT5G44380, AT5G44390, AT5G44400, AT5G44410, AT5G44440, AT5G44470, AT5G44520, AT5G44530, AT5G44550, AT5G44565, AT5G44575, AT5G44660

Regulon: AT5G56840 binding targets
Family: MYBrelated
Product: myb-like transcription factor family protein
GEO sample: GSM1925498
